Organism: Gallus gallus
Source: Gene Ontology annotations
Aspect: biological process
Evidence codes: IEA electronic annotation; ISS sequence or structural similarity

Genes annotated directly (1):
- CIP2A (cellular inhibitor of PP2A): involved in, IEA; ISS

Genes annotated directly: involved in, IEA (18):
CENPC CENPW GSG2 INO80 MYC NDC80 NPPC NPR2 PTTG2 RB1 SMC1B SMC2 SMC3 SMC4 SMCHD1 TOPBP1 WAPL YY2

Further genes annotated to more specific terms (252):
A0A8V0XL70, A0A8V0XNL9, A0A8V0XUV6, A0A8V0YP06, A0A8V0ZMC9, A0A8V0ZUU8, A0A8V1AD62, AAAS, ABL1, ABRAXAS1, ABRAXAS2, ACD, ACTL6A, ACTR8, AKAP8, AKAP8L, ARHGEF10, ATM, ATR, AXIN2, BCCIP, BECN1, BLM, BUB1, BUB1B,
C1orf146, CASP6, CBX5, CCDC36, CCDC61, CCDC66, CDC23, CDCA8, CDCA9, CDK2, CDT1, CENPA, CENPE, CENPH, CENPI, CENPK, CENPN, CENPO, CENPP, CENPT, CENPX, CEP192, CHAMP1, CHMP1B, CHMP2A,
CHMP2B, CHMP3, CHMP4C, CHMP5, CHMP7, CHTF8, CLASP2, CTC1, CUL3, DCLRE1B, DCLRE1C, DCTN2, DDX11, DFFB, DIS3L2, DKC1, DLGAP5, DMC1, DNA2, DSCC1, DSP, EME2, EML3, ERCC3, ERCC4,
ERN2, ESCO1, ESCO2, ESPL1, FANCD2, FBXO47, FBXW7, H1-0, H1-01, H1-010, H1-03, H1-1L, H1-1R, H3-3B, HDAC8, HJURP, HMBOX1, HMGB1, HMGB2, HMGB3, HORMAD1, HORMAD2, HUS1, INO80C, INO80D,
ITGB3BP, KIF11, KIF14, KIF18A, KIF18B, KIF20B, KIF23, KIF2A, KIF4B, KLHL22, KMT5A, KNSTRN, KNTC1, LATS1, LOC101747338, LOC101748706, LOC107057197, LOC121107213, LOC121107214, LOC424111, LOC429032, LSM14A, MAJIN, MAP10, MAPRE1,
MAU2, MCMBP, MEI4, MEIKIN, MEIOC, MIS12, MIS18A, MND1, MRE11, MSH2, MSH3, MZT1, NAA50, NAIF1, NASP, NBN, NCAPD2, NCAPD3, NCAPG, NCAPG2, NCAPH, NCAPH2, NFRKB, NHEJ1, NIPBL,
NIPBLZ, NSL1, NSMCE2, NUDC, NUF2, NUP107, NUP133, NUP155, NUP160, NUP62CL, NUP98, NUSAP1, OIP5, P09987, PCID2, PCNA, PDS5A, PDS5B, PHB2, PHF13, PIBF1, PIF1, PINX1, PLK1, POGZ,
POT1, PPP1CA, PPP2R5D, PRC1, PRICKLE1, PRKDC, PSMC3IP, PTGES3, RAB11A, RACGAP1, RAD21, RAD21L1, RAD50, RAD51, RAD51D, RAD52, RAE1, RAN, REC8, RIF1, RNF212, RPA1, RPA2, RRS1, RTEL1,
SEH1L, SERPINB10B, SGO1, SGO2, SHOC1, SKA3, SLX4, SMC5, SMC6, SPATA22, SPDL1, SPICE1, STAG1, STAG2, STAG3, STN1, SUN1, SYCE2, SYCE3, SYCP1, TCF7L2, TERB1, TERF1, TERF2, TERF2IP,
TERT, TEX11, TEX14, TOP1, TOP1MT, TOP2A, TOP2B, TOP3A, TOP3B, TPX2, TRIP13, TTK, UHRF1, UPF1, VPS4A, VPS4B, WRAP73, WRN, XPA, XRCC3, XRCC5, XRCC6, ZBTB48, ZNF207, ZNF365,
ZNF827, ZW10

GO term: chromosome organization
A process that is carried out at the cellular level that results in the assembly, arrangement of constituent parts, or disassembly of chromosomes, structures composed of a very long molecule of DNA and associated proteins that carries hereditary information. This term covers covalent modifications at the molecular level as well as spatial relationships among the major components of a chromosome.
Identifier: GO:0051276
Synonyms: chromosome organisation; DNA condensation
Parent terms: is a organelle organization
Child terms with annotated genes: nucleotide-excision repair, DNA damage recognition (1); sister chromatid segregation (100); transcription-dependent tethering of RNA polymerase II gene DNA at nuclear periphery (7); sister chromatid cohesion (36); chromosome condensation (29); telomere organization (58); maintenance of DNA repeat elements (4); kinetochore organization (23); chromosome organization involved in meiotic cell cycle (31); synaptonemal complex organization (11); DNA conformation change (13); broken chromosome clustering (2)
